Disease: Esophageal carcinoma
Species: Homo sapiens
Database: DisGeNET, curated associations
UMLS: C0152018
Class: Neoplastic Process

Associated genes (7):
- TGFBR2 (transforming growth factor beta receptor 2): score 0.61; CGI, UNIPROT; 1 papers
- DCC (DCC netrin 1 receptor): score 0.50; CGI, UNIPROT; 0 papers
- EGFR (epidermal growth factor receptor): score 0.50; CGI; 0 papers
- WWOX (WW domain containing oxidoreductase): score 0.41; CGI; 0 papers
- RNF6 (ring finger protein 6): score 0.40; CGI; 0 papers
- CRNN (cornulin): score 0.32; UNIPROT; 1 papers
- LZTS1 (leucine zipper tumor suppressor 1): score 0.30; CGI; 0 papers
